GO term: beta-1,3-galactosyl-O-glycosyl-glycoprotein beta-1,3-N-acetylglucosaminyltransferase activity
Species: Danio rerio
Database: Gene Ontology annotations
Description: Catalysis of the reaction: beta-D-galactosyl-1,3-(N-acetyl-D-glucosaminyl-1,6)-N-acetyl-D-galactosaminyl-R + UDP-N-acetyl-D-glucosamine = N-acetyl-beta-D-glucosaminyl-1,3-beta-D-galactosyl-1,3-(N-acetyl-beta-D-glucosaminyl-1,6)-N-acetyl-D-galactosaminyl-R + UDP.
Identifier: GO:0047223
Parent terms: is a acetylglucosaminyltransferase activity; is a catalytic activity, acting on a glycoprotein
Aspect: molecular function
Evidence codes: IBA biological aspect of ancestor

Genes annotated directly (1):
- pomgnt1 (protein O-linked mannose N-acetylglucosaminyltransferase 1 (beta 1,2-)): enables, IBA
